Gene set: H3K9me3_CD34 Cultured Cells
Species: Homo sapiens
Database: Harmonizome dataset Roadmap Epigenomics Histone Modification Site Profiles
Set type: histone modification site profile
Association: gene-histone modification site profile associations by modification of histone near gene in cell or tissue
Measurement: histone DNA-binding by ChIP-seq

Genes (167):
ADRA2B TMSB4X CNKSR2 DOCK11 RHEX MIR127 NRK CCER1 TTC3P1 FAM228A MCMDC2 PASD1 EMD HCFC1 MIR1469 LOC643387 FAAH MAMDC2 TPTE ZNF630 NNAT H2AC2P PCSK1 LOC729506 ATP6AP2
LOC100130700 KCNIP4 KRT32 HTR1A SLC45A2 MAOB MPEG1 NAP1L5 ANKRD30B OTUD6A NAA11 NDN HSPA7 KRTAP4-6 MIR193A ZNF470 SNX16 HOXC13 ELAVL2 GPR26 ANKRD30BP2 SCAND3 LOC285593 SH3KBP1 PCDHB9
CACNA1B MYF5 SPACA1 CDC27 MAP7D2 NOS3 GDI1 PAGE5 FAM50B CBLN4 MESTIT1 ZFR2 MAMLD1 MIR4277 HSF5 SNORD115-24 PCDHB5 RPL10 SLC2A14 TFE3 MEFV SDR42E1 OR4C3 TSG1 TCERG1L
THNSL2 UPB1 LOC151174 M1AP SOX3 POTEH GPRASP2 ROCK1P1 MIR153-2 ZNF663P C18orf63 COL24A1 TACR3 ZNF578 NEFM ZPBP2 DIP2C-AS1 TDRD6 NKAPL LHX8 DRD5 RTL5 FGF13 CLEC5A CMYA5
TBC1D30 ZBTB20-AS1 POU3F4 PPP1R2C AMOT ZFP3 RDH16 TIMM17B FAM3A PTCHD1 MXRA5 PCDHAC1 CLEC9A MAB21L2 OR10H4 MARK2P9 PNMA8A C1orf87 TOPAZ1 CCDC166 SRPRB MIR379 TDRD9 OR10H3 MYH14
GPR50 SPESP1 DCAF12L1 PRR23B ANKMY1 ALDH3B2 LONRF3 BCL2L10 HYMAI TBX5 KRABD1 TNK1 ZNF117 MIR124-2 DEFB128 DHX40 CDH1 CDX4 ZNF329 CFAP90 NOX5 MIR1179 LYPD5 CEP15 XCR1
CARTPT TARM1 PGK1 MIR3689D2 TEX12 ZNF208 MIR3689B CABCOCO1 FBLL1 LINC00511 PAPOLB TEKT4P2 POM121L12 GPC3 PRDM9 DGKK MBNL3
